# TG(15:0/20:5(5Z,8Z,11Z,14Z,17Z)/22:2(13Z,16Z))

Organism: Homo sapiens
Source: Harmonizome dataset HMDB Metabolites of Enzymes
Set type: metabolite
Association: protein-metabolite associations by manual literature curation
Measurement: association by literature curation

Genes (34):
APOA1, APOA4, APOA5, APOB, APOC3, APOE, CD36, CEL, CES1, CETP, CPT1A, CPT1B, CPT2, DGAT1, DGAT2, LIPA, LIPC, LIPE, LIPF, LIPG, LPL, MGLL, MOGAT1, MOGAT2, MOGAT3,
MTTP, P4HB, PLB1, PNLIP, PNLIPRP1, PNLIPRP2, PNPLA3, PNPLA4, SLC27A1

Link: http://www.hmdb.ca/metabolites/HMDB43733
